Organism: Homo sapiens
Source: Harmonizome dataset GeneRIF Biological Term Annotations
Set type: biological term
Association: gene-biological term associations from literature-supported statements describing functions of genes
Measurement: association by literature curation

Genes (1834):
A2M, AADAC, AATF, ABCA1, ABCA5, ABCB1, ABCC1, ABCC10, ABCC2, ABCC3, ABCC4, ABCC6, ABCD2, ABCG2, ABI1, ABL1, ACACA, ACAT1, ACKR3, ACP5, ACRBP, ACTC1, ACTL6A, ACTR2, ACTR3,
ADAM12, ADAM17, ADAM8, ADAM9, ADAMTS4, ADAMTS9, ADAR, ADIPOQ, ADIPOR1, ADORA1, ADORA2B, ADRB1, ADRB2, AEN, AGER, AGR2, AGR3, AGT, AGTR1, AHR, AHRR, AICDA, AIFM1, AIM2, AIRE,
AKAP8, AKR1B1, AKR1C1, AKR1C3, AKT1, AKT2, AKT3, ALDH1A1, ALDOA, ALOX12, ALOX15, ALOX15B, ALOX5, ALOX5AP, ALPG, ALPL, AMBRA1, AMH, ANGPT2, ANGPTL4, ANGPTL7, ANO1, ANP32B, ANPEP, ANXA1,
ANXA5, APAF1, APBB1, APCS, APEX1, APOA1, APOA4, APOB, APOBEC3A, APOBEC3B, APOBEC3F, APOBEC3G, APOE, APOL1, APP, APPL2, AQP1, AQP4, AQP5, AR, ARAF, AREG, ARG1, ARG2, ARHGEF2,
ARHGEF6, ARNT, ARSA, ASAH1, ASAH2, ASCC1, ASH1L, ASIC3, ATAD5, ATF1, ATF2, ATF3, ATF4, ATF6, ATG101, ATG13, ATG16L1, ATG5, ATG7, ATM, ATP5F1B, ATP6AP2, ATR, ATRX, AURKA,
AXL, B3GALT4, B4GALNT2, BACH1, BAD, BAG1, BAG3, BAG6, BAK1, BAMBI, BATF2, BAX, BBC3, BCAP31, BCL10, BCL11A, BCL2, BCL2A1, BCL2L1, BCL2L11, BCL3, BCL6, BCOR, BDNF, BECN1,
BGN, BID, BIK, BIN1, BIRC2, BIRC3, BIRC5, BIRC7, BLVRA, BMI1, BMP2, BMP4, BMP6, BMP7, BNIP3, BRAF, BRCA1, BRD2, BRD4, BRD7, BSG, BST2, BTC, BTG2, BTK,
BTRC, BUB1B, C1QA, C1QBP, C3, C5, C5AR1, C6, C7, C8B, C9, CAB39, CALB2, CALCR, CALR, CAMK2B, CAMK2G, CAMP, CAPN1, CAPN2, CAPN3, CAPNS1, CARD11, CARM1, CASP1,
CASP10, CASP2, CASP3, CASP4, CASP6, CASP7, CASP8, CASP9, CASR, CAT, CAV1, CBL, CBLB, CCKBR, CCL17, CCL2, CCL20, CCL21, CCL24, CCL28, CCL4, CCL5, CCL8, CCN1, CCN2,
CCN4, CCNA1, CCNA2, CCNB1, CCND1, CCNE1, CCNE2, CCNG2, CCNT1, CCR10, CCR4, CCR6, CCR7, CCR8, CCR9, CD14, CD163, CD1A, CD1D, CD209, CD24, CD274, CD276, CD28, CD33,
CD34, CD36, CD38, CD4, CD40, CD40LG, CD44, CD46, CD47, CD52, CD55, CD63, CD69, CD80, CD81, CD82, CD83, CD86, CDC25A, CDC25B, CDC25C, CDC42, CDH1, CDH11, CDH2,
CDH3, CDH5, CDK1, CDK2, CDK4, CDK5, CDK6, CDK8, CDK9, CDKN1A, CDKN1B, CDKN1C, CDKN2A, CDKN2AIP, CDKN2B, CDKN2C, CDKN2D, CDKN3, CDT1, CDX1, CDX2, CEACAM1, CEACAM5, CEBPA, CEBPB,
CEBPD, CEBPE, CEBPG, CERK, CERS2, CERS4, CERS6, CETP, CFB, CFL1, CFLAR, CGA, CGAS, CGB3, CGB7, CHEK1, CHEK2, CHI3L1, CHRNA4, CHRNA7, CHUK, CIDEB, CIITA, CKS1B, CKS1BP7,
CLDN1, CLDN11, CLDN7, CLEC4M, CLEC6A, CLEC7A, CLSPN, CLU, CMIP, CNBP, COL10A1, COL12A1, COL16A1, COL1A1, COL1A2, COL2A1, COL3A1, COMP, CPD, CREB1, CREBBP, CREM, CRH, CRHR2, CRIPTO,
CRP, CRYAB, CSE1L, CSF1, CSF2, CSF3, CSF3R, CSK, CSN2, CSNK2A1, CSNK2B, CSRP3, CSTF2, CTAG1B, CTBP1, CTDP1, CTHRC1, CTLA4, CTNNA1, CTNNB1, CTNNBIP1, CTSB, CTSD, CTSE, CTSK,
CTSL, CUL3, CX3CL1, CX3CR1, CXADR, CXCL1, CXCL10, CXCL12, CXCL13, CXCL14, CXCL16, CXCL2, CXCL3, CXCL6, CXCL8, CXCL9, CXCR1, CXCR2, CXCR4, CXCR6, CXXC1, CYB5A, CYBB, CYCS, CYP17A1,
CYP19A1, CYP1A1, CYP1A2, CYP24A1, CYP26A1, CYP27A1, CYP2B6, CYP2C19, CYP2C9, CYP2D6, CYP2E1, CYP3A4, CYP3A5, CYP4A11, CYP4F2, CYP7A1, CYP8B1, DAB2, DACH1, DAG1, DAP3, DAPK1, DAXX, DCAF1, DCK,
DCN, DCT, DDB1, DDIT3, DDIT4, DDR2, DDT, DDX3X, DEFB1, DEFB103B, DEFB104A, DEFB104B, DEFB4A, DFFA, DFFB, DGKB, DGKQ, DGKZ, DHRS9, DHX58, DIABLO, DICER1, DKK1, DLC1, DLK1,
DLL1, DLL4, DMD, DMP1, DNAJA3, DNASE1, DNMT1, DOCK2, DPP4, DPP7, DRAM2, DRD1, DRD2, DROSHA, DSC2, DSCAM, DTNA, DUSP1, DUSP2, DUSP6, DYRK1A, E2F1, E2F3, EBAG9, ECRG4,
EDN1, EDNRA, EEF1A1, EEF1A2, EEF2K, EFNA1, EGF, EGFR, EGLN1, EGR1, EHF, EIF2A, EIF2AK2, EIF2AK3, EIF2AK4, EIF2S1, EIF3I, EIF4EBP1, EIF5A, EIF6, ELANE, ELAVL1, ELF3, ELK1, ELL,
ELN, ELOA, ENC1, ENPP2, ENTPD4, EP300, EP400, EPAS1, EPCAM, EPHA1, EPHA2, EPHB2, EPHB4, EPO, EPOR, EPX, ERBB2, ERCC1, ERCC2, ERCC5, EREG, ERF, ERN1, ERO1A, ERRFI1,
ESM1, ESR1, ESR2, ESRRA, ESRRG, ETS1, ETS2, ETV1, ETV6, EWSR1, EZH2, EZR, F11R, F2R, F2RL1, F2RL3, F3, F8, FADD, FANCD2, FAS, FASLG, FASN, FBH1, FBLN1,
FBLN5, FBXO32, FCER2, FCGR1A, FCGR2A, FCGR3A, FCMR, FCRL3, FDPS, FERMT1, FGF1, FGF10, FGF19, FGF2, FGF21, FGF4, FGF7, FGFR1, FGFR2, FGFR3, FGL1, FGL2, FHIT, FIS1, FKBP4,
FKBP5, FLG, FLI1, FLT1, FLT3, FLT3LG, FLT4, FLVCR1, FN1, FOLH1, FOS, FOSB, FOSL1, FOXA1, FOXD1, FOXL2, FOXM1, FOXO1, FOXO3, FOXO4, FOXP3, FOXP4, FPR1, FSHB, FSHR,
FTH1, FTMT, FUBP1, FURIN, FUS, FUT3, FUT4, FUT5, FUT6, FUT7, FYN, FZD4, GABPA, GADD45A, GADD45B, GADD45G, GAPDH, GAPDHS, GAS6, GATA1, GATA2, GATA3, GATA6, GBP1, GCH1,
GCLM, GCNT2, GCSAM, GDF15, GFI1, GGCT, GGT2P, GH1, GHRL, GIT2, GJA4, GJB2, GJB6, GLI1, GLI3, GLIPR1, GLS2, GLUL, GNA12, GNA13, GNA14, GNAI1, GNAS, GNLY, GOLGA2,
GP6, GPI, GPR68, GPR83, GPRC5A, GPX1, GPX2, GPX4, GPX8, GRAMD4, GREB1, GREM1, GRHL3, GRID2, GRIN2B, GRP, GSDME, GSK3A, GSK3B, GSTA1, GSTM1, GSTO2, GSTP1, GSTT1, GTF2I,
GTF3C2, GUCY2C, GZF1, GZMB, H2AX, H2AZ1, H2BC21, H3-4, H6PD, HAMP, HAS1, HAS2, HBB, HBEGF, HBG1, HCAR1, HCRTR1, HCST, HDAC1, HDAC2, HDAC3, HDAC4, HDAC7, HDC, HDGF,
HECW1, HEMGN, HERPUD1, HES1, HEXIM1, HGF, HGFAC, HIC1, HIF1A, HIF3A, HIPK2, HJV, HK2, HLA-A, HLA-B, HLA-DPB1, HLA-E, HLA-F, HLA-G, HMGA1, HMGB1, HMGCR, HMOX1, HNF4A, HNRNPA1,
HNRNPD, HNRNPK, HNRNPL, HNRNPU, HOPX, HOXA10, HOXA7, HOXA9, HOXB3, HOXB4, HOXC4, HOXC8, HPGD, HPN, HPSE, HRAS, HRH1, HRH4, HRK, HSD11B1, HSD11B2, HSF1, HSP90AA1, HSP90AB1, HSP90B1,
HSPA14, HSPA1A, HSPA4, HSPA5, HSPA9, HSPB1, HSPB8, HSPD1, HSPH1, HTRA2, HTT, IAPP, ICAM1, ICAM3, ICOS, ID1, ID2, ID3, IDH1, IDO1, IER3IP1, IFI16, IFI27, IFIH1, IFIT1,
IFIT2, IFIT3, IFN1@, IFNA1, IFNA2, IFNAR2, IFNB1, IFNG, IFNGR1, IFNL1, IFNL2, IFNL3, IGF1, IGF1R, IGF2, IGF2BP2, IGFBP1, IGFBP3, IGFBP5, IGFBP7, IGH, IGHG1, IKBKB, IKBKE, IKBKG,
IL10, IL11, IL12A, IL12B, IL13, IL15, IL17A, IL17F, IL18, IL1A, IL1B, IL1R1, IL1RN, IL2, IL21, IL22, IL23A, IL24, IL25, IL27, IL27RA, IL2RA, IL2RB, IL2RG, IL31,
IL32, IL33R, IL3RA, IL4, IL4R, IL5, IL6, IL6R, IL6ST, IL7, IL7R, IL9, ILK, INHBA, INHBB, INS, INSR, IRAK3, IRAK4, IRF1, IRF3, IRF4, IRF5, IRF7, IRF8,
IRF9, IRS1, IRS2, ISG15, ITGA2, ITGA3, ITGA4, ITGA5, ITGA6, ITGAE, ITGAM, ITGAV, ITGAX, ITGB1, ITGB1BP1, ITGB2, ITGB3, ITPR1, ITPR2, JAG1, JAG2, JAK1, JAK2, JCHAIN, JUN,
JUNB, JUND, KAT2A, KAT2B, KAT5, KAT8, KCNJ2, KCNN3, KCNN4, KCTD15, KDM3A, KDM4A, KDM4B, KDM4C, KDR, KEAP1, KIDINS220, KIR3DL1, KIT, KITLG, KLB, KLF1, KLF10, KLF2, KLF4,
KLF5, KLF6, KLF9, KLK1, KLK10, KLK3, KLRF1, KLRK1, KMT2A, KMT2D, KNG1, KRAS, KRT31, KRT4, L1CAM, LAMA5, LAMC2, LATS2, LCK, LCN2, LDHA, LDHB, LDLR, LEF1, LEP,
LGALS1, LGALS9, LIF, LILRB1, LILRB2, LIN28A, LMNA, LMX1B, LOX, LOXL2, LPAR1, LPAR3, LRP1, LRP6, LRRK2, LTA, LTB4R, LTB4R2, LTF, LY6D, LY75, LY96, MACROD1, MAF, MAFB,
MAFF, MAGEA11, MAGEH1, MAGI1, MAP2K1, MAP2K2, MAP2K4, MAP2K5, MAP2K6, MAP3K1, MAP3K14, MAP3K5, MAP3K7, MAP3K8, MAPK1, MAPK13, MAPK14, MAPK3, MAPK7, MAPK8, MAPK9, MAPT, MATN3, MAVS, MAX,
MAZ, MBL2, MCL1, MDM2, MDM4, MECP2, MED12, MED28, MEF2A, MEF2D, MEIS1, MEN1, MEOX2, MET, MGAT5, MICA, MICB, MIF, MIR1-1, MIR1204, MIR122, MIR1226, MIR124-1, MIR125B1, MIR1275,
MIR128-2, MIR132, MIR138-1, MIR138-2, MIR143, MIR145, MIR146A, MIR146B, MIR155, MIR15A, MIR16-1, MIR17, MIR182, MIR183, MIR185, MIR190A, MIR19B1, MIR19B2, MIR200B, MIR200C, MIR203A, MIR205, MIR20A, MIR21, MIR210,
MIR214, MIR22, MIR221, MIR24-2, MIR25, MIR27A, MIR29C, MIR302A, MIR320D1, MIR34A, MIR425, MIR4723, MIR493, MIR498, MIR517A, MIR663A, MIR7-1, MIR762, MIR9-1, MIR92A1, MIR93, MIR96, MIR99A, MITF, MKNK1,
MLH1, MLLT3, MLXIP, MMP1, MMP10, MMP11, MMP13, MMP14, MMP15, MMP19, MMP2, MMP3, MMP7, MMP8, MMP9, MN1, MNT, MOK, MPO, MR1, MRTFA, MSH2, MSH6, MSN, MST1,
MSX1, MSX2, MT1G, MT2A, MTDH, MTHFD1, MTNR1A, MTNR1B, MTOR, MTSS1, MUC1, MUC4, MUC5AC, MUC6, MUC8, MVP, MX1, MXD1, MYB, MYBBP1A, MYC, MYCL, MYCN, MYD88, MYO18A,
MYOC, MYOCD, MYOD1, MYOG, NAB2, NAMPT, NAT1, NBN, NCAM1, NCF1, NCMAP, NCOA1, NCOA2, NCOR1, NCOR2, NCR1, NCR3, NDN, NDP, NDRG1, NDRG2, NDUFA2, NEK8, NEK9, NELFA,
NELFB, NELL1, NEU3, NEWENTRY, NFAT5, NFATC1, NFATC2, NFATC4, NFE2L2, NFKB1, NFKB2, NFKBIA, NFKBIZ, NFX1, NFYA, NFYC, NGF, NGFR, NIBAN2, NKRF, NKX2-1, NKX3-1, NLK, NLRC5, NLRP2,
NLRP3, NME1, NMI, NMT2, NOCT, NOD1, NOD2, NODAL, NONO, NOP53, NOS2, NOS3, NOTCH1, NOTCH3, NOX1, NOX4, NOXO1, NPM1, NPPA, NPPB, NQO1, NQO2, NR0B2, NR1D1, NR1H2,
NR1H3, NR1H4, NR1I2, NR1I3, NR2C2, NR3C1, NR3C2, NR4A1, NR4A2, NR5A1, NR5A2, NRCAM, NREP, NRG1, NRP1, NRP2, NSD2, NT5E, NTN1, NTRK1, NTRK2, NTS, NUAK2, NUCLEOLIN, NUDT1,
NUP98, ODC1, OGG1, OLA1, OLR1, OPTN, ORAI1, ORAI3, OSCAR, OSGIN1, OSM, OTUB1, OTUB2, OXT, P2RX1, P2RX7, P2RY1, P2RY6, PAK1, PALB2, PAPPA, PARG, PARP1, PAWR, PAX5,
PBRM1, PBX1, PCIF1, PCNA, PDCD1, PDE1A, PDE5A, PDGFB, PDGFRA, PDGFRB, PDIA3, PDK1, PDLIM2, PDPK1, PDPN, PDX1, PDYN, PDZD2, PECAM1, PEG10, PELI1, PENK, PER2, PERP, PF4,
PFDN2, PFDN5, PFKFB2, PGF, PGR, PHB1, PHEX, PHLDA1, PHLDA2, PI3, PI4KA, PIAS1, PIAS4, PIK3C3, PIK3CA, PIK3CD, PIK3CG, PIM2, PIN1, PINK1, PINX1, PKD1, PKD2, PKIB, PKMYT1,
PLA2G4A, PLA2G4C, PLA2G6, PLA2R1, PLAAT3, PLAAT4, PLAGL1, PLAT, PLAU, PLAUR, PLCG2, PLD1, PLEKHF2, PLEKHG4, PLG, PLIN1, PLIN2, PLK1, PLSCR1, PLTP, PMAIP1, PML, PNPT1, POLDIP3, POLH,
POLR2A, POLR3H, POMC, PON1, POSTN, POU5F1, PPARA, PPARD, PPARG, PPARGC1A, PPARGC1B, PPM1D, PPP1R13L, PPP2R2B, PRAP1, PRDM1, PRDM14, PRDM2, PRDX1, PRDX2, PRDX3, PRKAA1, PRKAA2, PRKAB1, PRKACA,
PRKAG1, PRKAR1A, PRKCA, PRKCB, PRKCD, PRKCE, PRKCH, PRKCI, PRKCQ, PRKCSH, PRKCZ, PRKD1, PRKDC, PRKG1, PRKN, PRMT1, PRMT5, PROC, PRODH, PROK1, PROK2, PSEN2, PSIP1, PSME1, PTCHD4,
PTEN, PTGDR2, PTGER1, PTGER2, PTGER3, PTGER4, PTGER4P3, PTGES, PTGES2, PTGIR, PTGS1, PTGS2, PTH, PTHLH, PTK2, PTK2B, PTK7, PTN, PTP4A3, PTPA, PTPN11, PTPN13, PTPN2, PTPN22, PTPN6,
PTPRZ1, PTS, PTTG1, PTX3, PVR, PVT1, PYCARD, RAB25, RAB6A, RAC1, RAD21, RAE1, RAF1, RAG1, RAG2, RAN, RAP1A, RAP1GDS1, RAPGEF3, RARA, RARB, RARRES1, RASA1, RASEF, RASSF1,
RASSF5, RB1, RB1CC1, RBBP8, RBL1, RBL2, RBPJ, RBX1, RCAN1, REL, RELA, RELB, REN, REPS2, REST, RET, RETN, REV3L, RFX1, RGCC, RGS5, RHEB, RHOA, RHOB, RHOBTB2,
RHOC, RIGI, RIOX2, RIPK1, RIPK2, RIPK3, RNASE7, RNASEL, RND3, RNF2, ROBO1, ROBO4, ROCK1, RORA, RPA2, RPL11, RPL26, RPS6KA1, RPS6KA3, RPS6KA4, RPS6KA5, RPS6KA6, RPS6KB1, RRM2B, RUMY1,
RUMY2, RUNX1, RUNX1T1, RUNX2, RUNX3, RXRA, RYBP, RYK, S100A1, S100A2, S100A4, S100A7, S100B, S1PR3, SAA1, SAA@, SALL4, SAMD4A, SAT1, SCGB1A1, SCNN1B, SCNN1G, SDC1, SDC2, SDC3,
SELE, SELP, SELPLG, SEMA7A, SENP1, SEPTIN4, SERPINA1, SERPINA12, SERPINB2, SERPINB3, SERPINB4, SERPINB5, SERPINB9, SERPINC1, SERPINE1, SERPINF1, SERPINF2, SESN2, SET, SF1, SF3B2, SF3B4, SFN, SFPQ, SFRP1,
SFTPA1, SGK1, SH2D1A, SHC1, SHH, SIGLEC1, SIGLEC8, SIN3A, SIRPA, SIRT1, SIRT6, SIVA1, SKI, SKIL, SKP2, SLAMF1, SLC15A1, SLC16A1, SLC20A1, SLC25A4, SLC25A6, SLC26A3, SLC26A4, SLC2A1, SLC2A3,
SLC2A4, SLC2A5, SLC31A1, SLC33A1, SLC38A2, SLC39A6, SLC40A1, SLC44A1, SLC44A2, SLC5A1, SLC6A2, SLC6A3, SLC6A4, SLC7A1, SLC7A11, SLC7A2, SLC8A1, SLC9A1, SLC9A2, SLCO1B1, SLX4, SMAD1, SMAD2, SMAD3, SMAD4,
SMAD6, SMAD7, SMARCA1, SMARCA2, SMARCA4, SMARCB1, SMN1, SMO, SMOX, SMPD1, SMPD2, SMPD3, SMPDL3A, SMURF2, SMYD3, SNAI1, SNAI2, SNCA, SNX5, SOCS1, SOCS3, SOD1, SOD2, SOD3, SOST,
SOX1, SOX2, SOX3, SOX4, SP1, SP3, SP7, SPARC, SPHK1, SPHK2, SPI1, SPIB, SPN, SPP1, SPRY2, SQSTM1, SRC, SREBF1, SREBF2, SRF, SRSF1, SSB, SST, ST3GAL1, STARD4,
STARD9, STAT1, STAT2, STAT3, STAT4, STAT5A, STAT5B, STAT6, STC1, STC2, STIL, STIM1, STING1, STK11, STK26, STK3, STK4, STPG1, STRADA, SULT1A3, SULT2A1, SUMO1, SUMO3, SUPT4H1, SUPT5H,
SUPV3L1, SUV39H1, SUV39H2, SYK, SYNGAP1, SYTL1, TAC1, TADA3, TAOK2, TARBP1, TBK1, TBX2, TBX21, TBXA2R, TCF23, TCF3, TCF7, TCF7L2, TEAD1, TERF2, TERT, TFAP2A, TFB1M, TFB2M, TFF1,
TFPI, TGFA, TGFB1, TGFB2, TGFB3, TGFBI, TGFBR1, TGFBR2, TGM2, THBD, THBS1, THEM4, THOC1, THOP1, THRA, THRB, TICAM1, TICAM2, TIMD4, TIMP1, TIMP2, TIMP3, TIMP4, TIRAP, TJP1,
TK1, TLE3, TLR1, TLR10, TLR2, TLR3, TLR4, TLR6, TLR7, TLR8, TLR9, TLX3, TM4SF5, TMBIM6, TMEM134, TMPRSS4, TNC, TNF, TNFAIP3, TNFRSF10A, TNFRSF10B, TNFRSF11B, TNFRSF13C, TNFRSF18, TNFRSF1A,
TNFRSF1B, TNFRSF25, TNFRSF4, TNFRSF8, TNFSF10, TNFSF11, TNFSF13, TNFSF13B, TNFSF15, TNFSF18, TNFSF4, TNNI3, TNR, TNS4, TOP1, TOP2A, TOPBP1, TOR1B, TP53, TP53BP1, TP53INP1, TP63, TP73, TRA2B, TRAF1,
TRAF2, TRAF3, TRAF3IP2, TRAF4, TRAF6, TRAP1, TREM1, TREM2, TREX1, TRIB3, TRIM13, TRIM21, TRIM24, TRIM28, TRIM32, TRIM4, TRIP4, TRIP6, TRPA1, TRPC1, TRPC4, TRPC5, TRPM2, TRPM7, TSC2,
TSC22D3, TSPO, TUT1, TWIST1, TWIST2, TXN, TXNIP, TXNRD1, TYMP, TYMS, TYR, TYROBP, U2AF2, UBD, UBQLN1, UCHL1, UGT1A1, UGT1A6, ULBP1, ULBP2, ULK1, UNC5A, UNC5C, USF1, USF2,
VASH1, VCAM1, VCAN, VDAC1, VDAC2, VDR, VEGFA, VEGFC, VEGFD, VHL, VIL1, VIM, VMP1, VSIG4, VTCN1, VTN, VWA1, VWF, WAPL, WASF2, WDR36, WDR5, WEE1, WIF1, WNT1,
WNT10B, WNT3, WNT3A, WNT7A, WNT9A, WRAP53, WRN, WT1, WWOX, XAF1, XBP1, XDH, XIAP, XPC, XPO1, XRCC1, XRCC3, XRCC6, XYLT1, YAP1, YBX1, YES1, YPEL3, YWHAZ, YY1,
ZBTB10, ZBTB16, ZBTB17, ZC3H12A, ZEB1, ZFP36, ZKSCAN3, ZMYND11, ZNF148

Set: induction
